# membrane fusion priming complex

Organism: Saccharomyces cerevisiae S288C
Source: Gene Ontology annotations
Aspect: cellular component
Evidence codes: NAS non-traceable author statement

A protein complex that primes vacuolar or vesicular membranes for fusion with other intracellular membranes, by promoting the dissociation of cis-SNARE complexes.

Genes annotated directly (3):
- PBI2 (Pbi2p): part of, NAS PMID:9015301
- TRX1 (thioredoxin TRX1): part of, NAS PMID:9015301
- TRX2 (thioredoxin TRX2): part of, NAS PMID:9015301

Identifier: GO:0120124
Synonyms: GATE-16 complex; LMA1 complex
Parent terms: is a protein-containing complex
